Organism: Mus musculus
Source: Gene Ontology annotations
Aspect: biological process
Evidence codes: IBA biological aspect of ancestor; IDA direct assay; IEA electronic annotation; IEP expression pattern; IGI genetic interaction; IMP mutant phenotype; ISO sequence orthology; ISS sequence or structural similarity

Genes annotated directly (53):
- Atraid: acts upstream of or within, IMP PMID:32434850
- Bbln (bublin coiled coil protein): acts upstream of or within, IMP PMID:32569872
- Bmp2 (bone morphogenetic protein 2): involved in, IEA; ISO
- Calcr (calcitonin receptor): acts upstream of or within, IDA (occurs in bone marrow; results in acquisition of features of osteoclast) PMID:7664679
- Ccn4 (cellular communication network factor 4): involved in, IMP PMID:25864198
- Ccser1 (coiled-coil serine rich 1): acts upstream of or within, IMP PMID:37653038
- Cd300lf (CD300 molecule like family member F): acts upstream of or within, IDA PMID:14662855
- Chuk (conserved helix-loop-helix ubiquitous kinase): acts upstream of or within, IGI with Tnf (occurs in liver; results in acquisition of features of osteoclast) PMID:15485831; IGI with Tnfsf11 (occurs in liver; results in acquisition of features of osteoclast) PMID:15485831; IMP (occurs in mandible; results in acquisition of features of osteoclast) PMID:15485831
- Csf1 (colony stimulating factor 1 (macrophage)): acts upstream of or within, IDA PMID:17442941 | involved in, IBA; ISO; IEA
- Csf1r (colony stimulating factor 1 receptor): involved in, IMP PMID:17121910; IMP PMID:18814279; IMP PMID:20504948; IBA
- Ctnnb1 (catenin beta 1): acts upstream of or within, IMP (occurs in lower jaw incisor; results in acquisition of features of osteoclast) PMID:15866165; IMP (occurs in vertebra; results in acquisition of features of osteoclast) PMID:15866165; IMP (occurs in forelimb long bone; results in acquisition of features of osteoclast) PMID:15866165; IMP (occurs in hindlimb long bone; results in acquisition of features of osteoclast) PMID:15866165
- Dcstamp (dendrocyte expressed seven transmembrane protein): involved in, IMP PMID:15452179
- Efna2 (ephrin A2): involved in, IDA PMID:19299512; IBA
- Enpp1 (ectonucleotide pyrophosphatase/phosphodiesterase 1): involved in, IMP PMID:29533727
- Epha2 (Eph receptor A2): involved in, IDA PMID:19299512
- Farp2 (FERM, RhoGEF and pleckstrin domain protein 2): involved in, IMP PMID:20702777
- Fcer1g (Fc receptor, IgE, high affinity I, gamma polypeptide): acts upstream of or within, IMP PMID:21841309
- Fosl2 (fos-like antigen 2): acts upstream of or within, IMP PMID:18548006
- Foxp1 (forkhead box P1): involved in, ISS; ISO
- Gab2 (growth factor receptor bound protein 2-associated protein 2): involved in, IMP PMID:15750601
- Glo1 (glyoxalase 1): involved in, IMP PMID:18695250
- Gm12610 (predicted gene 12610): acts upstream of or within, IMP PMID:37953645
- Gpc3 (glypican 3): acts upstream of or within, IMP (occurs in bone marrow; results in acquisition of features of osteoclast) PMID:15936336
- Gpr183 (G protein-coupled receptor 183): involved in, IMP PMID:26438360
- Gulp1 (GULP, engulfment adaptor PTB domain containing 1): acts upstream of or within, IMP PMID:36870066
- Gusb (glucuronidase, beta): acts upstream of or within, IMP PMID:27692945
- Ift80 (intraflagellar transport 80): acts upstream of or within, IMP PMID:35733270
- Igsf23 (immunoglobulin superfamily, member 23): involved in, ISO
- Ireb2 (iron responsive element binding protein 2): involved in, IEP PMID:19252502
- Itga9 (integrin alpha 9): involved in, IEA; ISO
- Itgb1 (integrin beta 1 (fibronectin receptor beta)): involved in, IGI with UniProtKB:Q91YD5 PMID:16995821; IEA; ISO
- Junb (jun B proto-oncogene, AP-1 transcription factor subunit): acts upstream of or within, IMP PMID:14769860
- Mapk14 (mitogen-activated protein kinase 14): involved in, IMP PMID:15304486
- Mir25 (microRNA 25): acts upstream of or within, IDA PMID:31740002
- Mitf (melanogenesis associated transcription factor): acts upstream of or within, IMP (results in acquisition of features of osteoclast) PMID:12086670
- Nfatc1 (nuclear factor of activated T cells, cytoplasmic, calcineurin dependent 1): acts upstream of or within, IGI with Inpp4b PMID:21982707
- Nfix (nuclear factor I/X): acts upstream of or within, IDA PMID:31740002
- Oscar: acts upstream of or within, IDA PMID:21841309; IGI with Tyrobp PMID:21841309; IGI with Tgfb1 PMID:21841309; IMP PMID:21841309; 1 more | involved in, IBA
- Ostm1 (osteopetrosis associated transmembrane protein 1): acts upstream of or within, IMP PMID:12627228 | involved in, IBA
- Sbno2 (strawberry notch 2): acts upstream of or within, IMP PMID:23980096 | involved in, IBA
- Slc4a2 (solute carrier family 4 (anion exchanger), member 2): involved in, IMP PMID:18971331; ISO
- Snx10 (sorting nexin 10): involved in, IMP PMID:22174188
- Spi1 (Spi-1 proto-oncogene): involved in, IEA
- Tcirg1 (T cell, immune regulator 1, ATPase, H+ transporting, lysosomal V0 protein A3): acts upstream of or within, IMP PMID:18768394; IMP PMID:21305608; IMP PMID:22245629; IMP PMID:23166162; 1 more
- Tfrc (transferrin receptor): involved in, IMP PMID:19252502
- Tgfb1 (transforming growth factor, beta 1): acts upstream of or within, IDA PMID:21841309; IGI with Oscar PMID:21841309
- Tnf (tumor necrosis factor): acts upstream of or within, IGI with Tnfsf11 (occurs in liver; results in acquisition of features of osteoclast) PMID:15485831; IGI with Chuk (occurs in liver; results in acquisition of features of osteoclast) PMID:15485831
- Tnfrsf11a (tumor necrosis factor receptor superfamily, member 11a, NFKB activator): involved in, IEA; ISO
- Tnfsf11 (tumor necrosis factor (ligand) superfamily, member 11): acts upstream of or within, IDA PMID:14662855; IGI with Tnf (occurs in liver; results in acquisition of features of osteoclast) PMID:15485831; IGI with Chuk (occurs in liver; results in acquisition of features of osteoclast) PMID:15485831; IDA (occurs in bone marrow macrophage) PMID:17442941 | involved in, IMP PMID:15750601; IEA; ISO
- Traf6 (TNF receptor-associated factor 6): involved in, IMP PMID:10421844
- Trem2 (triggering receptor expressed on myeloid cells 2): acts upstream of or within, ISO PMID:21841309 | involved in, ISO
- Trf (transferrin): involved in, IDA PMID:19252502
- Tyrobp (TYRO protein tyrosine kinase binding protein): acts upstream of or within, IDA PMID:21841309; IGI with Oscar PMID:21841309; IMP PMID:21841309; ISO PMID:21841309 | involved in, IEA

Further genes annotated to more specific terms (14):
Cd81, Tcta, Ca2, Sh3pxd2a, Pafah1b1, P2rx5, Fam20c, Anxa2, Ocstamp, Cd109, Src, Lrrk1, Atp6ap1, Adam8

GO term: osteoclast differentiation
The process in which a relatively unspecialized monocyte acquires the specialized features of an osteoclast. An osteoclast is a specialized phagocytic cell associated with the absorption and removal of the mineralized matrix of bone tissue.
Identifier: GO:0030316
Synonyms: osteoclast cell differentiation
Parent terms: is a myeloid leukocyte differentiation
Child terms with annotated genes: osteoclast development (10); multinuclear osteoclast differentiation (11)
